Organism: Homo sapiens
Source: Enrichr library PFOCR Pathways 2023
Set type: genes read from a pathway figure of a published paper
Resource: https://pfocr.wikipathways.org/

Genes (14):
- C6 (complement C6)
- C3 (complement C3)
- CD59 (CD59 molecule (CD59 blood group))
- MASP2 (MBL associated serine protease 2)
- C1S1
- C1S (complement C1s)
- C4B (complement C4B (Chido/Rodgers blood group))
- CR1 (complement C3b/C4b receptor 1 (Knops blood group))
- C7 (complement C7)
- C2 (complement C2)
- C4A (complement C4A (Chido/Rodgers blood group))
- C1S2
- MASP1 (MBL associated serine protease 1)
- CD59B

Gene set: PMC2727911 F1
Study: PMC2727911
